Organism: Homo sapiens
Source: Enrichr library PheWeb 2019
Set type: genes mapped to variants associated with a trait
Resource: http://pheweb.sph.umich.edu/

Genes (19):
ARX, COL23A1, DSG1, KLHL29, LGALSL, MASP1, MUC8, OGFRL1, PCSK6, PCYT1B, PDE5A, POLA1, PTPRD, PUM1, RPL34, SPATA8, TAPT1, TENM3, TESC

Gene set: Cancer of larynx
